Organism: Danio rerio
Source: FishEnrichr library GO Molecular Function 2018
Set type: genes annotated to a Gene Ontology molecular function

Genes (9):
- setd3 (SET domain containing 3, actin histidine methyltransferase)
- kmt2cb (lysine methyltransferase 2Cb)
- kmt2ca (lysine methyltransferase 2Ca)
- wdr82 (WD repeat domain 82)
- kmt2d (lysine methyltransferase 2D)
- dpy30 (dpy-30 histone methyltransferase complex regulatory subunit)
- dydc2 (DPY30 domain containing 2)
- smyd1b (SET and MYND domain containing 1b)
- ash2l (ash2 like, histone lysine methyltransferase complex subunit)

Gene list: histone methyltransferase activity (H3-K4 specific) (GO:0042800)
